Organism: Homo sapiens
Source: ChIP-Atlas target genes
Method: ChIP-seq peaks within 1 kb of the transcription start site, averaged over public experiments; at most 1,000 genes are listed

Genes ranked by mean peak score (125):
HSP90AA1, HSPE1-MOB4, HSPE1, HSPD1, TCP1, MRPL18, USPL1, HMGB1, HSPA1B, MTRNR2L8, HSP90AB1, HSPH1, MTRNR2L2, CHORDC1, PWWP3A, COMMD1, CCT4, RGPD2, RGPD1, XPNPEP3, ST13, MTRNR2L6, ATP5MC3, HSPA8, DNAJB6,
MTRNR2L10, CCDC117, STIP1, HSPA1L, HSPA1A, GTF3C3, UBB, UBOX5, FASTKD5, KAT2A, RAP2A, LRIF1, TIMM21, FBXO15, NRSN2, NUDC, DNAJA1, APTX, MTRNR2L9, NOP58, UBQLN1, ZFAND2A, SPR, PCBD1, ZNF497,
PRADC1, CCT7, IL32, WDR74, IPO4, MVB12A, BST2, TYW3, CRYZ, TRA2B, FOXJ1, ZNF337, ZHX1-C8orf76, ZHX1, SLC25A6, HEATR5A, PALB2, DCTN5, ZNF227, TACO1, TSACC, CCT3, HIKESHI, RANGAP1, ZNF473,
VRK3, PNN, CCDC174, KLHL18, KIF9, NEK10, BAG3, CYCS, FASTKD1, MORF4L2, HSPA4, HPD, TATDN1, NDUFB9, DDX39B, SLC45A4, TRMT61B, PTGES3, DYNC2I1, MRPS21, PCK1, ESRRA, CCL20, SCAND1, CCND3,
TRIM50, CKS2, ZC2HC1C, ACYP1, SHF, METTL16, LAMTOR5, PGAM5, FEM1B, COPS4, TPRN, POLR3E, NUF2, HNRNPA2B1, CBX3, MTIF2, SH2B1, DNAJB4, PRMT5, WDR11, SIRT3, LIPC, MAOB, INS, HMOX1

Factor: PPARGC1A (PPARG coactivator 1 alpha)
